dipeptidyl-peptidase activity
Canis lupus familiaris, Gene Ontology annotations

Catalysis of the hydrolysis of N-terminal dipeptides from a polypeptide chain.

Identifier: GO:0008239
Parent terms: is a exopeptidase activity
Aspect: molecular function
Evidence codes: IBA biological aspect of ancestor; IEA electronic annotation; ISS sequence or structural similarity

Genes annotated directly (4):
- FAP (fibroblast activation protein alpha): enables, IEA; IBA
- DPP9 (dipeptidyl peptidase 9): enables, IEA; IBA
- CTSC (cathepsin C): enables, IEA; ISS
- DPP8 (dipeptidyl peptidase 8): enables, IEA; IBA

Genes annotated directly: enables, IEA (8):
APEH, DPP3, DPP4, DPP7, LOC119878448, PRCP, PREP, PRSS16
